myosin phosphatase activity
Drosophila melanogaster, Gene Ontology annotations

Catalysis of the reaction: phosphomyosin + H2O = myosin + phosphate.

Identifier: GO:0017018
Synonyms: myosin phosphatase, intrinsic catalyst activity
Parent terms: is a protein serine/threonine phosphatase activity
Aspect: molecular function
Evidence codes: IDA direct assay

Genes annotated directly (2):
- flw (flapwing): enables, IDA PMID:15269282
- Pp1-87B (Protein phosphatase 1 at 87B): enables, IDA PMID:15269282
